# PD-169316

Organism: Homo sapiens
Source: Probes & Drugs

Targets (25):
- MEN1 (menin 1): biochemical pActivity 4.9
- MTOR (mechanistic target of rapamycin kinase): cellular pActivity 6.5
- LMNA (lamin A/C): biochemical pActivity 6.62
- MAPK14 (mitogen-activated protein kinase 14): biochemical pActivity 7.05
- MAPK12 (mitogen-activated protein kinase 12): biochemical pActivity 7.05
- GMNN (geminin DNA replication inhibitor): biochemical pActivity 4.9
- MAPK13 (mitogen-activated protein kinase 13): biochemical pActivity 7.05
- THPO (thrombopoietin): biochemical pActivity 4.9
- CHRM1 (cholinergic receptor muscarinic 1): biochemical pActivity 4.75
- PMP22 (peripheral myelin protein 22): biochemical pActivity 4.22
- BLM (BLM RecQ like helicase): biochemical pActivity 4.7
- MAPK11 (mitogen-activated protein kinase 11): biochemical pActivity 7.05
- RIPK2 (receptor interacting serine/threonine kinase 2): cellular pActivity 7.16
- MAPK1 (mitogen-activated protein kinase 1): biochemical pActivity 4.55
- TYR (tyrosinase): cellular pActivity 7.05
- RECQL (RecQ like helicase): biochemical pActivity 5.5
- ALDH1A1 (aldehyde dehydrogenase 1 family member A1): biochemical pActivity 4.45
- ALOX5 (arachidonate 5-lipoxygenase): inhibitor; biochemical pActivity 7.3; cellular pActivity 5.1
- THRB (thyroid hormone receptor beta): biochemical pActivity 7.55
- PTPN11 (protein tyrosine phosphatase non-receptor type 11): biochemical pActivity 5.85
- MAPT (microtubule associated protein tau): biochemical pActivity 4.85
- NFKB1 (nuclear factor kappa B subunit 1): biochemical pActivity 4.9
- NPSR1 (neuropeptide S receptor 1): biochemical pActivity 5.1
- CYP3A4 (cytochrome P450 family 3 subfamily A member 4): biochemical pActivity 6.8
- KMT2A (lysine methyltransferase 2A): biochemical pActivity 4.9
